Golgi to endosome transport
Sus scrofa, Gene Ontology annotations

The directed movement of substances from the Golgi to early sorting endosomes. Clathrin vesicles transport substances from the trans-Golgi to endosomes.

Identifier: GO:0006895
Synonyms: Golgi to endosome vesicle-mediated transport; TGN to endosome transport; trans-Golgi to endosome transport
Parent terms: is a post-Golgi vesicle-mediated transport; is a cytosolic transport
Aspect: biological process
Evidence codes: IBA biological aspect of ancestor; IEA electronic annotation; ISS sequence or structural similarity

Genes annotated directly (3):
- SYS1 (SYS1 golgi trafficking protein): involved in, IBA
- RAB14 (RAB14, member RAS oncogene family): involved in, IEA; ISS; IBA
- KLHL20 (kelch like family member 20): involved in, IBA; IEA

Genes annotated directly: involved in, IEA (6):
- AP1AR (adaptor related protein complex 1 associated regulatory protein)
- AP4M1 (adaptor related protein complex 4 subunit mu 1)
- DOP1A (DOP1 leucine zipper like protein A)
- DOP1B (DOP1 leucine zipper like protein B)
- EPS15 (epidermal growth factor receptor pathway substrate 15)
- GBF1 (golgi brefeldin A resistant guanine nucleotide exchange factor 1)
